Transcription factor: ZNF23 (zinc finger protein 23)
Species: Homo sapiens
Database: ChEA3 tissue library, other lower GI
Content: genes co-expressed with the factor in samples of this tissue

Co-expressed genes (299):
OR2C3, KLRA1P, DONSON, SEC22B, ZNF761, RP5-1173I20.1, RP11-496H1.1, SLC30A5, ZNF137P, VDAC1P8, LRRC37A6P, TEX21P, MRPS31P4, ROCK1P1, ANKRD18EP, ALG1L2, SMURF2, PLGLB1, ZNF256, BEND3P1, SEPTIN14P19, LL22NC03-80A10.6, RP11-204M4.2, AC007875.2, ZNF518A,
RP11-266K4.1, IFT70B, CTD-2083E4.5, AC009120.3, ZNF550, RP11-335G20.7, STAT4, TMEM128, XX-CR54.1, IFT70A, CTC-459F4.6, OBI1, ALG10, EIF2AK3, ZFP90, NDUFV2P1, WDR89, FAR2P4, ZNF883, ROCK1, BMS1P22, ANKRD18DP, RAB40A, LDHAL6FP, CASP8AP2,
RCAN3, ZNF322, WEE2, ADCY10P1, FAM91A1, ZNF267, GNRHR, C3orf38, LINC03124, SCAMP1, DDIT4L, RP11-504P24.3, CTD-2331H12.8, RP11-815J4.6, FAM90A2P, MOSMO, TMF1, AC007326.1, GXYLT1P4, OR2A20P, HNRNPA1P16, MRPS31P5, ZNF718, GNPNAT1, RP11-481A20.10,
RAB28P5, ARK2N, KLRC4-KLRK1, TMSB4XP6, THUMPD3, RP11-611O2.3, RP4-777O23.3, ZNF512, CTD-2649C14.1, SNX18P3, PIP4P2, CR848007.2, API5, MYO1H, MAL2, FAM91A3P, MGAT2, PLGLB2, ZNF845, SMAD1, MYLK4, CD96, RP11-553K23.2, RPL23AP81, YTHDF3,
AC098826.5, RP11-295P9.13, GPN1, LRRC8B, ANKRD6, CSNK1A1P1, HAPSTR1, RP11-27I1.4, KRTAP5-11, CSNK1A1, TPTE2, SUGT1P1, BEND3, ZNF140, ITPRIPL2, RNF103, RP5-901A4.4, RP11-159D12.5, RP5-1021I20.4, ULK4P2, RP1-152L7.5, RMDN2, OFCC1, RP11-726G1.1, AC068279.3,
LRRC37BP1, INTS12, L3HYPDH, OVOS2P, GOLM2, SUGT1P3, AKTIP, TMC3, CEP164P1, B4GALT6, LRRC7, ZNF404, BMS1P1, CC2D2B, RP11-348H3.4, BX004987.1, RP11-240B13.2, CCSAP, TMED7-TICAM2, TARDBP, PARG, CTD-2104P17.1, RXYLT1, DUXAP9, RP11-643G16.4,
AC016582.2, LRRC37A17P, GPR65, AC079781.7, RP11-43F13.1, BP-21264C1.1, RP11-206L10.8, CREB1, TSLP, PARGP1, STX6, DRICH1, RP11-308D16.2, PLEKHA2, RP11-1305N21.3, MYOT, FGF14, RFPL3S, NPIPP1, TRGV7, RPS3AP46, RP11-160C18.2, AC092835.2, RPSAP41, ZNF816,
CPEB2, IMPA1, RPL30P2, RP11-495P10.10, SMG1P6, ADO, ANKEF1, ZFP92, FAM184B, ERCC8, AC011043.1, ZC3H12B, VXN, FAM231D, RNF2, FAM220A, EAF1, FBXL13, RP11-453E17.3, RP11-1396O13.1, RP11-848G14.2, HNRNPA1P10, ADAM20P1, HDX, PPP1R2,
RRN3P2, CTD-2116N17.1, OSGEPL1, FAM149B1, GALNT7, NT5C1B, KRT17P4, RPL23AP17, GUSBP1, C1QTNF9, RIOX1, ACBD3, SMURF2P1, GCSHP5, PRIM2, RP11-702H23.2, CSNK1G1, CTD-2313N18.7, IDS, TAS2R12P, CPHL1P, KIZ, ORC3, AC097374.2, BCLAF3,
ZRANB1, TEX12, BP-2189O9.2, HYCC2, TTBK2, UPP2, RP11-50E11.2, ZNF57, CD101, RP11-248C1.3, GS1-124K5.8, CECR7, ARHGAP11B, RNF14, AC010547.9, C3orf80, SMIM35, ERLEC1P1, CTD-2285G11.1, ZNF101P2, RP11-146B14.1, ANKRD18CP, ZNF410, TRDC, NOL10,
GPR61, CASP1P2, DET1, BMS1P10, ACMSD, COCH, RP11-848P1.9, ZP3RP, CTTNBP2NL, CACNB2, CCDC192, DUXAP8, RP11-55J15.2, RP11-708J19.3, UBE2L4, TAF5L, ZNF705EP, AC144568.4, P2RY1, DEFB109A, RP11-369J21.13, RP11-456N14.6, AGAP5, METTL21EP, GLUD1P3,
RP11-497H16.7, MRPL35P2, GTF2IP14, CDRT15, RP11-419C5.2, BMS1P2, NSUN6, AC007283.4, CDH9, TFRC, NBPF1, NBPF3, ENPP7P8, ZNF702P, RPS21P4, RP11-361M10.3, GLYATL1P1, DGKK, SRD5A2, CERS6, TCAF2P1, RP11-15B24.5, SLC6A17, DPY19L4
